ZNF573 (zinc finger protein 573)
Homo sapiens, ChEA3, Enrichr query co-occurrence library

Content: the 300 genes that most often appear with the factor in gene lists submitted for enrichment analysis

Co-occurring genes (297):
EGR1 NCOA3 LRIG1 BHLHE40 HOOK2 ZNF493 ZNF571 PDPK1 DDR2 ZNF585B ZNF91 ZNF260 VCAN THBS1 SERPINB8 ZNF420 ZNF345 ZBTB20 ID3 ZNF529 DLEC1 HHAT POLR1B ZFP14 LCOR
ZNF570 PKN1 MYC ZNF226 FZD9 KLHL24 NFIB AURKB ZNF234 GNPDA1 FOS ZNF33B ZNF83 CTDSP2 PXDN CHD9 CHD6 ALMS1 DDIT4 ZFHX3 ZNF585A ZNF667 ZNF607 ZNF780B TGFBR3
ZNF160 NAV2 POLR1G BCL11A COLEC11 HOOK1 CXCL10 ZFP30 PREPL ZNF606 FGFR1 ZMYND8 BCL2 ADM PLPPR3 GLS2 B3GNT2 CFLAR PIGU SMIM29 ABLIM1 PCDHGA5 TNS3 SLC7A11 ZNF14
ZNF302 ZNF347 TXNIP AUTS2 DPYSL2 ZNF566 ZNF320 TCF7L2 ZNF248 HNRNPU PALLD ZNF331 CHEK2 ZNF577 ARID5B PGF RETREG1 ZNF141 ZNF540 ZNF85 DMTF1 ITPR2 BPTF ZNF397 ZNF611
IFI16 ZNF793 TRAF5 MYB JUN EDN1 ZNF264 CD44 NR3C2 RORA IER3 CXCL8 ZNF30 ZNF43 ZHX2 CELSR1 LPP ZNF682 SLC38A1 AGL KMT2A ZNF569 ISG20 N4BP2L2 JMJD1C
SLC26A2 ZNF652 TRIB1 MELTF BIRC3 ANKRD36 RNF125 NREP ZNF221 AHNAK TNS1 ZNF678 ZNF827 MAP4K5 XK PDE4D ZNF615 ZNF528 ZNF415 GADD45B SGK3 IRS2 ETS1 SGK1 ZNF559
ZNF292 TTC28 SORBS2 DUSP5 ZNF721 DMXL1 PFKFB3 CPA4 ABCA1 CADPS2 PLEKHA1 NEURL1 ZNF594 ZNF148 ZMAT3 TNRC6B DDX17 CYP1B1 ZNF280D ZNF423 ZNF616 ZNF772 ZNF568 TMT1A BAZ2B
MEIS2 MACF1 ACACB CNKSR3 DDX60 PLOD2 SOCS2 IL7R CBX5 DBT ZFP82 GFOD1 NFIC IFIT1 ZKSCAN1 FEM1C PTP4A3 SYNE2 SETX KLF4 MYCBP2 TRPS1 NEDD4L ZNF284 ZNF253
DST TFPI PATJ MTUS1 CITED2 TNFAIP3 NFKBIA MAFF ZNF382 ZNF239 ZNF383 ANKRD36B ZNF417 KLF12 EFNA2 FHL2 FLNB ID1 PDE4B FAM13A PHLDA1 KCNMA1 ADAMTS1 IL6R CARD8
ZNF117 CXCR4 OGT SRGAP1 ASXL2 SOX4 CEMIP2 ZNF224 ZNF551 GDF15 UGCG IGF1R CEBPD LRCH3 ZNF605 AFF3 ASPM NBEA LPAR1 PCDHB16 TAOK1 VEGFA ZNF227 IQGAP2 NIBAN1
MGAM PDE4DIP NFIA KMT2C ZSCAN18 FAT1 NRP1 KLF2 ATM NRIP1 ABCB1 RNF213 ZNF254 N4BP2 VAV3 SLC7A1 ASNS TSEN2 NFAT5 NSD1 SACS OXR1 ZNF485 ZNF790 ZNF613
SLC2A3 FOSB XAF1 ZNF184 ZNF84 EPRS1 NR4A2 IFIH1 GASK1B PRKCSH NR2F2 ZFP90 MAST4 ENC1 RAI14 C3 PMAIP1 ZNF718 ZNF266 ZNF429 ZNF875 ZNF544
